growth plate cartilage chondrocyte proliferation
Danio rerio, Gene Ontology annotations

The multiplication or reproduction of chondrocytes in a growing endochondral bone, resulting in the expansion of a cell population.

Identifier: GO:0003419
Parent terms: is a cell population proliferation; part of growth plate cartilage development
Aspect: biological process
Evidence codes: IMP mutant phenotype

Genes annotated directly (1):
- foxe1 (forkhead box E1): acts upstream of or within, IMP PMID:19488987
